# DMS114

Organism: Homo sapiens
Source: Harmonizome dataset CCLE Cell Line Gene Expression Profiles
Set type: cell line
Association: gene-cell line associations by differential expression of gene across cell lines
Measurement: gene expression by microarray

High expression (509):
SCN11A, MMP21, IRS4, CNKSR2, CYP2E1, NDUFS8, C2orf69, TMEM59L, NDUFV1, HGC6.3, ZFP64, PAX6, KMT5B, DNAJC24, GPRASP1, HSF2, LINC01816, FZD8, MLLT10, ELP4, KANSL1-AS1, DENND10P1, CSE1L, SKIDA1, ZNF2,
PPP6R3, ALX1, FOXE3, CTCFL, IZUMO2, TMEM88, SEC61A2, ANKRD16, C11orf24, LOC100505501, PLPP5, ZNF625, DPM1, HGSNAT, ADNP, ZC3H11D, OFCC1, ADAM2, KIF25-AS1, NR2F2, DHX16, PEX19, ACTN3, LRFN3, MMP10,
MAGEE2, LATS2, GPRASP3, SYCE1, BEX3, RAPGEF2, CPT1A, BAG4, MRPL21, LOC441666, LY6G5B, DNAJC8, FTCDNL1, AKR1E2, LSM1, TRIP4, IGHMBP2, FNTA, PPP2R5D, ZBTB17, EYA1, SCAF11, EXOSC10, ZSCAN23, ALDH7A1,
THAP8, ASH2L, SHE, BDP1, MRPL53, KERA, HGF, TAF7L, NFU1, LRRC27, DNM3OS, CIMAP3, DDX27, GOLGA7, TRAPPC2L, FADD, BBS4, RNF25, TPCN2, ZNF14, CAND2, ZNF71, DDHD2, COLGALT2, LDHAL6A,
WDR75, CCS, FGF4, LOC100507461, EPYC, SLC7A3, EXOSC1, UTF1, PMCHL2, ZDHHC19, ICMT-DT, ZNF135, TM2D2, HEBP1, LTK, SALL4, NSD3, CTSF, ARMCX5, NFKBIL1, THAP1, SLC7A10, EHMT2, ZNF418, CERS1,
CHKA, DPPA4, BTF3L4, HYKK, TMEM170B, CCT3, EIF4EBP1, BRF2, HMX1, STRIP1, PSMD4, WDR73, CFAP206, CNOT3, IMMP1L, BORCS8, SPATA2, PDZRN4, MAP3K12, SUCO, HOOK3, ZNF239, TBC1D32, PI15, ACTR1A,
STIP1, LRRC73, MAIP1, SEMA3D, POC1B, TRIM45, PHLPP2, NDN, TUBGCP2, PPIL1, RLIG1, PPFIA1, CDIN1, LOC375196, GCG, ECEL1, PRSS50, LAMC3, ASH1L, DPPA2, SLC5A7, TRNAU1AP, ZNF615, PLPBP, CIB2,
GALNS, YJEFN3, CUL2, COL5A2, LOC151121, POLB, ZKSCAN7, MYOT, SNX32, MORF4L1, ASB11, MOCS3, KDM4A, GINS4, SLC25A33, FBXO44, RBM46, UQCC2, BMPR1A, CSNK2B, SLC43A2, ARB2A, ING2, MAGOH, CCDC106,
LRRC28, PLA2G1B, SUGP1, CCNB3, CILP2, DPY19L2P3, PPP1R8, PEX10, GPKOW, MCMBP, NELFE, COG4, ZPLD1, PARP16, ARNT, S1PR1, STGC3, HOXA1, SLC6A15, DEK, PRPS1, TP53BP1, PHF13, ADAM11, ID4,
VARS2, TRIM44, RNF170, TAOK2, RBFOX3, TOX, TIMM22, DCDC1, SLC38A4, LTO1, PTBP2, VAMP1, LTB4R2, LIPT1, WIZ, LOC100507468, MIR1915HG, FIGN, CSTF2, PFDN4, ZNF682, CHD1L, NOL7, TCEAL4, DDB1,
SIX3, BLTP3A, ANKRD35, C1orf52, XPO5, CYB5R5, CTTN, MCOLN1, RGN, KAT6A, HEATR6, NICN1, RPS6KB1, BAG6, DVL2, SARS2, DDX46, MARCHF5, RGS20, TULP3, KHDRBS1, NUDT17, CSNK1G1, RRAGC, TCEA3,
PACRGL, NIT1, LOC100506286, DEDD, LOC401068, MTA3, HSPA4, TEX261, SEC14L4, RBM19, LOC100631378, VGLL3, VAX2, SMC3, POMK, ZNF554, CRYGD, GNL2, ZNF19, MORN4, C10orf88, LOC100132735, AMBN, CHMP2B, EDC4,
DAOA-AS1, LOC100507477, USP42, BEX2, ZFAND3, GPC5, NUDT10, ZNF396, LRRC47, ZYG11B, WBP2NL, CBX8, LRRC20, TSEN15, KNDC1, WTIP, NDUFS2, ALG13, SYT6, CLUL1, SMIM19, SLIT2-IT1, ZNF470, ROBO1, ZNF460,
PNMA8B, ZNF514, EPS15L1, IFTAP, PSMA4, C7orf25, PCDH9, CFAP418, HSPA1L, RHPN1-AS1, TRIM36, ERI3, YY1AP1, TCEAL9, MED12, RRP36, BCAS2, TBX1, ABRAXAS2, GNAT3, RIOK1, ADAMTS18, HTR7P1, LIAT1, ACCS,
SDCBP, RING1, ZMYM3, PPP2R1A, CUL7, NOL9, NAE1, TCTN3, KLLN, FBXO6, DUSP12, CTDSP2, DPH6, TSPYL2, TDRD10, IHO1, MAU2, DCST1, PAFAH1B3, CFAP46, HENMT1, CHST10, SF3A1, HHIP, TEX14,
MESP2, TUBD1, ZFR2, SLF1, INGX, MRPL9, RERE, CCDC97, BEX4, GYG2, DNAAF5, STAU1, ILF2, ARMCX2, MCRIP1, PDE3A, GABRD, WNK1, FBLL1, SLC13A5, ZNF217, GPANK1, GPATCH3, CHD5, H2BC1,
CCDC167, SLC25A2, NCAN, RNF32-DT, ZMYM1, ATXN3L, U2AF2, DDX20, NUDT16L1, GPR45, LOC100506713, MFGE8, ANKRD28, OTP, CHRM5, FZD9, ZNF667, GLO1, TMEM221, RSPH9, CALHM6, UFSP2, LRRC4, ARL3, THNSL2,
ZNF25, CES4A, CLTC, GON4L, BOLA1, ZFP30, PI4KB, LOC286437, CSKMT, COX11, CD36, GAREM2, KIF25, CUEDC2, RBPMS2, DHX29, VPS33B, PACRG, NFYA, ACADSB, KAT6B, DBIL5P, GABRA5, TSC2, FKBP4,
ADPRS, IQCE, MAGIX, POLR2C, CAP2, AKR7A2, ATAT1, CENPS, COMMD9, HNRNPC, SKIC8, VAMP2, TRAV12-1, LOC100130964, IDO2, NME5, ABI2, CRYZL1, THAP11, MIIP, BRD4, NR2F1, MSX1, IGF2BP3, ZP4,
DLGAP1, GBX2, GOLGA6L2, CHLSN, ECD, SBNO1, RPP40, ZNF32, CHRM4, CDAN1, ZSCAN2, CXXC1P1, DMAC2, GSTP1, SRR, ZBTB8B, ROBO2, AP3M2, UBE2Q2, VDAC3, MTOR, RBM17, BPHL, DNAJC11, RSPO4,
STX18, LOC100505942, CGGBP1, TTC31, PSMB4, ZNF879, AKIRIN1, COA7, FBXO42

Low expression (182):
APRT, DPP7, GAPT, FASTKD1, PTGFR, UFM1, CETP, CFAP68, NIPAL4, TIFA, ANKRD10, KCNJ8, HLA-DQA1, HSD17B2, PTGR3, RCVRN, DNAJB8-AS1, PDLIM5, ADAM3A, C4orf33, C9orf85, KCTD16, SMCR8, GREP1, TTC19,
ECM2, SLC22A13, LY9, RAI1, TUBA4B, METAP1, KIF13B, CHST9, AKR1D1, ADAM5, MAFK, MTMR1, JCHAIN, EEF1AKMT3, TAAR3P, MAP2K3, RAP1GDS1, SIK1, G3BP2, NHLRC3, MBNL1, TOM1L2, OXR1, B3GNT2, DNASE1L1,
RWDD2B, ATP1A1, TANK, LOC100507316, LOC100506271, REM2, RAB21, EIF5, ALKBH5, CSTF2T, ADAM6, GLS, MMP13, LOC339298, FSHR, ACHE, UBE2K, ASCC2, LGALS12, DENND1B, BMP15, NFXL1, SRPK3, CAST, ADAM28,
UBXN4, HPSE2, SYNDIG1, ZDHHC5, PPP3CA-DT, OAZ1, TMEM11, FITM1, KIR2DL4, DNHD1, H3-4, OR51E1, B3GAT1-DT, LMBRD1, STXBP5, TREX1, TTC36, ATP13A3, C9, NRSN1, AVP, UQCC1, MPRIP, TMEM165, ZNF577,
GBE1, ACTG2, FGFBP2, LYZ, IL22RA1, SMARCA2, MGC12916, SLCO1A2, DUSP10, IER2, CCL27, CHCHD7, BFSP2, ACADM, SMARCAD1, MAP3K20-AS1, SETD7, RCSD1, METTL15, SERPINA10, IRF9, NABP1, NKX6-1, COASY, OTULIN,
LNPK, SWI5, ITPRID2, SUN2, ARL6IP5, ELAC2, NKAIN4, LOC441601, FOXP1, GCNT3, RHOG, FBP1, NCOR1, NCCRP1, ZBTB7A, SMARCA4, AFTPH, IRAK1, CD163, LOC286059, RABL3, ANKH, EIF6, BZW2, FGL1,
DLEC1, CRHR2, OGN, TUT7, CRB2, NAALADL2, CANX, TICAM1, MED9, STAMBPL1, MBNL2, KCNV1, DUSP5, PTAR1, SLC71A2, TEX55, SOD3, MIEF1, KRT222, PRKD2, PSME1, GDPD3, WDR24, GCC2, ANKFN1,
MBD3L1, GEMIN7, WEE1, RAB26, DCAF17, LRRK2, F7
